Organism: Xenopus laevis
Source: Alliance of Genome Resources disease annotations
Evidence codes: IEA electronic annotation

Associated genes (2):
- smarcb1.L (SWI/SNF related BAF chromatin remodeling complex subunit B1 L homeolog): implicated via orthology, IEA based on SMARCB1 (Hsa)
- smarcb1.S (SWI/SNF related BAF chromatin remodeling complex subunit B1 S homeolog): implicated via orthology, IEA based on SMARCB1 (Hsa)

Disease: Coffin-Siris syndrome 3
A Coffin-Siris syndrome that has material basis in an autosomal dominant mutation of the SMARCB1 gene on chromosome 22q11.23.
Identifier: DOID:0070045
Synonyms: autosomal dominant mental retardation 15; CSS3; INTELLECTUAL DISABILITY, AUTOSOMAL DOMINANT 15; MRD15; SMARCB1-RELATED BAFOPATHY
Parent terms: is a Coffin-Siris syndrome
